Fibroblasts, Skin
Mus musculus, singleCellBase

Subtypes: Murine dermal fibroblasts; FIB-1; FIB-2; FIB-3; FIB-4; FIB-5; ENDO; SCH; DEN; LYME; Fibroblasts 1; Fibroblasts 2; Fibroblasts 3; Fibroblasts 4; TDP; ADP; DS2; DS1; Lwc lower dermal fifibroblasts; Lwc upper dermal fifibroblasts; Fentral dermis fibroblasts
Papers: SFRP2/DPP4 and FMO1/LSP1 Define Major Fibroblast Populations in Human Skin | Hedgehog stimulates hair follicle neogenesis by creating inductive dermis during murine skin wound healing | Single-cell analysis reveals fibroblast heterogeneity and myeloid derived adipocyte progenitors in murine skin wounds | Regulatory T cells in skin are uniquely poised to suppress profibrotic immune responses | The Molecular Anatomy of Mouse Skin during Hair Growth and Rest
Tissue: Skin

Markers, PMID 29080679 (4):
Icam1, Mcam, Nt5e, Thy1

Markers, PMID 30464171 (3):
Dpt, Lox, Pdgfra

Markers, PMID 30737373 (1):
Crabp1

Markers, PMID 30737373 (1):
Rgs5

Markers, PMID 30737373 (1):
- Mest (mesoderm specific transcript)

Markers, PMID 30737373 (1):
- Cenpa (centromere protein A)

Markers, PMID 30737373 (1):
S100a9

Markers, PMID 30737373 (1):
Pecam1

Markers, PMID 30737373 (1):
- Cadm4 (cell adhesion molecule 4)

Markers, PMID 30737373 (1):
Acp5

Markers, PMID 30737373 (1):
Lyve1

Markers, PMID 31492709 (1):
- Col1a1 (collagen, type I, alpha 1)

Markers, PMID 32109378 (4):
Col1a1, Gsn, Lum, Sparc

Markers, PMID 32109378 (3):
Gsn, Lum, Dcn

Markers, PMID 32109378 (4):
Cxcl2, Gsn, Lum, Gpx3

Markers, PMID 32109378 (4):
- Gsn (gelsolin)
- Lum (lumican)
- Mfap5 (microfibrillar associated protein 5)
- Plac8 (placenta-specific 8)

Markers, PMID 32109378 (6):
- Crabp1 (cellular retinoic acid binding protein I)
- Gsn (gelsolin)
- Lum (lumican)
- Notum (notum palmitoleoyl-protein carboxylesterase)
- Pappa2 (pappalysin 2)
- Rasd1 (RAS, dexamethasone-induced 1)

Markers, PMID 32109378 (5):
Corin, Lum, Nrg2, Cntn1, Gsn

Markers, PMID 32109378 (5):
Grem2, Tegln, Gsn, Acta2, Lum

Markers, PMID 32109378 (5):
- Abi3bp (ABI family member 3 binding protein)
- Gsn (gelsolin)
- Lum (lumican)
- Mylk (myosin, light polypeptide kinase)
- Ramp1 (receptor (calcitonin) activity modifying protein 1)

Markers, PMID 32187560 (1):
Col1a2

Markers, PMID 32433953 (2):
Col1a1, Pdpn

Markers, PMID 32755548 (3):
Dlk1, Ly6a, Sca1

Markers, PMID 32755548 (2):
Crabp1 Prss35

Markers, PMID 33176144 (12):
Col3a1, Apoe, Bmpr2, Mmp2, Fbln2, Itgb1, Serpinf1, Col5a1, Prrx1, Cald1, Col1a1, Dcn
